Organism: Homo sapiens
Source: Harmonizome dataset GO Biological Process Annotations 2015
Set type: biological process

Genes (466):
ABCA1, ABCB11, ABCC3, ABCG1, ABHD3, ACAA1, ACAA2, ACADL, ACADM, ACER1, ACER2, ACER3, ACHE, ACOT8, ACOX2, ACSS1, ACSS2, ADH1A, ADH1B, ADH1C, ADH4, ADH5, ADH6, ADH7, AGTR2,
AKR1B10, AKR1C1, AKR1C3, AKR1C4, AKR1D1, ALB, ALDH1A1, ALDH1A2, ALDH1A3, ALDH1B1, ALDH2, ALDH3A2, ALDH3B1, ALDH3B2, ALDH7A1, ALDH9A1, ALOX12, ALOX15, AMACR, ANGPTL3, AOC2, APLP2, APOA1, APOA2, APOA5,
APOB, APOBR, APOC1, APOC3, APOE, APOF, APOL1, APOL2, APP, ARV1, ASIP, ATP2B2, ATP7A, ATP8B1, AWAT2, BAAT, BBOX1, BCHE, BCL2, BCO1, BPNT2, BTBD9, CACNA1H, CAT, CDS1,
CEBPA, CELA3A, CELA3B, CEPT1, CETP, CFTR, CH25H, CHAT, CHDH, CHKA, CHKB, CHPT1, CITED1, CLN3, CLN6, CLN8, CNBP, COMT, COQ2, COQ3, CPQ, CPT1A, CPT1C, CRAT, CROT,
CRYM, CTNS, CUBN, CYB5R1, CYB5R2, CYB5R3, CYP11A1, CYP11B1, CYP11B2, CYP17A1, CYP19A1, CYP1A1, CYP1B1, CYP21A2, CYP24A1, CYP27A1, CYP27B1, CYP2R1, CYP39A1, CYP3A4, CYP46A1, CYP4A11, CYP4F12, CYP4F2, CYP4F3,
CYP51A1, CYP7A1, CYP7B1, CYP8B1, DAO, DBH, DBI, DCT, DDC, DDT, DEGS2, DGAT1, DGAT2, DHCR24, DHCR7, DHRS3, DHRS4, DHRS9, DIO1, DIO2, DIO3, DMGDH, DPAGT1, DPM1, DPM2,
DRD1, DRD2, DRD3, DRD4, DUOX1, DUOX2, EBP, EBPL, ENPP2, ENPP6, ENPP7, EPAS1, ERG28, FABP5, FABP6, FDFT1, FDPS, FDX1, FDX2, FDXR, FECH, FGF2, FGF23, FGL1, FOXE1,
G6PD, GALK1, GATA3, GBA1, GBA2, GC, GCH1, GCNT4, GDE1, GDPD1, GDPD2, GDPD3, GDPD4, GDPD5, GGPS1, GK, GK2, GK5, GOT1, GPAT4, GPD2, GPLD1, GPR37, GRIN2A, HAO1,
HAO2, HDC, HDLBP, HIF1A, HMGCR, HMGCS1, HMGCS2, HPRT1, HSD17B1, HSD17B3, HSD17B4, HSD17B7, HSD3B7, HTR1A, HTT, IDI1, IDI2, IGF1, IL4, IMPA1, IMPA2, INPP1, INPP4A, INPP4B, INPP5A,
INPP5B, INPP5D, INPP5E, INPP5J, INPP5K, INPPL1, INSIG1, INSIG2, INSM1, IP6K1, IP6K2, IP6K3, IPMK, IPPK, ISYNA1, ITPK1, ITPKA, ITPKB, ITPKC, IYD, LBR, LCAT, LDHB, LDHC, LDLR,
LDLRAP1, LEP, LEPR, LGMN, LIPC, LIPE, LPCAT1, LPCAT2, LPCAT3, LPCAT4, LPIN1, LPIN2, LPIN3, LRAT, LRP1, LRP2, LRP5, LRTOMT, LSS, LY6E, MAOA, MAOB, MBOAT1, MBOAT2, MBTPS1,
MBTPS2, MC1R, MECP2, MED1, MINPP1, MIOX, MOGAT1, MOGAT2, MOGAT3, MSMO1, MT3, MTMR2, MTMR7, MTPN, MVD, MVK, MYO5A, NPC1, NPC1L1, NPC2, NPR1, NR0B2, NR1H4, NR4A2, NR5A2,
NSDHL, NUDT10, NUDT11, NUDT3, NUDT4, OCA2, OCRL, OSBPL1A, OSBPL5, PAFAH1B1, PAH, PARK7, PCK1, PCSK9, PCTP, PCYT1A, PCYT1B, PDE1B, PDXK, PDXP, PECR, PEMT, PER2, PEX2, PFKFB2,
PHOSPHO1, PLA2G10, PLA2G12A, PLA2G15, PLA2G1B, PLA2G2A, PLA2G2D, PLA2G2E, PLA2G2F, PLA2G3, PLA2G4A, PLA2G4C, PLA2G4D, PLA2G4E, PLA2G4F, PLA2G5, PLA2G6, PLAAT3, PLB1, PLBD1, PLCB1, PLCB2, PLCB3, PLCB4, PLCD1,
PLCD3, PLCE1, PLCG1, PLCG2, PLCH1, PLCH2, PLCZ1, PLD4, PLTP, PMEL, PMVK, PNMT, PNPLA6, PNPLA8, PNPO, PON1, POR, PPARD, PPIP5K1, PPIP5K2, PRKAA1, PRKAA2, PRKAG2, PRKN, PSAT1,
PTAFR, PTEN, PTPMT1, RBP4, RDH10, RDH11, RDH12, RDH5, RDH8, RETSAT, RNF180, RNLS, RPE65, RXRA, SAMD8, SC5D, SCAP, SCARB1, SCARF1, SCP2, SDR16C5, SGMS1, SGMS2, SGPP1, SGPP2,
SHMT1, SLC10A1, SLC10A2, SLC22A4, SLC27A1, SLC27A2, SLC27A5, SLC34A1, SLC44A1, SLC44A2, SLC44A3, SLC44A4, SLC44A5, SLC45A2, SLC5A5, SLC6A3, SLCO1A2, SLCO1B1, SLCO1B3, SMPD1, SMPD2, SMPD3, SMPD4, SMPDL3A, SMPDL3B,
SNCA, SNCAIP, SNCB, SNX17, SOAT1, SOAT2, SORD, SORL1, SPHK1, SPHK2, SPR, SPTLC1, SPTLC2, SQLE, SRD5A3, SREBF1, SREBF2, STAR, STARD3, SULT1A1, SULT1A2, SULT1B1, SULT2A1, SYNJ1, TG,
TGFB2, TH, TKFC, TM7SF2, TMLHE, TNFSF4, TPH1, TPH2, TPO, TRERF1, TRPC1, TTPA, TTR, TYR, TYRP1, VLDLR

Gene list: organic hydroxy compound metabolic process
The chemical reactions and pathways involving organic hydroxy compound. (Gene Ontology, GO_1901615)
Link: http://amigo.geneontology.org/amigo/term/GO:1901615
